# Rhinitis, Allergic, Perennial

Organism: Homo sapiens
Source: Harmonizome dataset CTD Gene-Disease Associations
Set type: disease
Association: gene-disease associations by manual literature curation
Measurement: association by literature curation

Genes (7):
ALB, HRH1, IL5, IL4, ICAM1, ABCB1, VCAM1

Link: http://ctdbase.org/detail.go?type=disease&acc=MESH:D012221
